Organism: Xenopus laevis
Source: Gene Ontology annotations
Aspect: molecular function
Evidence codes: IEA electronic annotation

Genes annotated directly (2):
- idi1.S: enables, IEA
- idi1.L: enables, IEA

GO term: isopentenyl-diphosphate delta-isomerase activity
Catalysis of the reaction: isopentenyl diphosphate = dimethylallyl diphosphate.
Identifier: GO:0004452
Synonyms: isopentenyl-diphosphate D-isomerase activity
Parent terms: is a intramolecular oxidoreductase activity, transposing C=C bonds
